microRNA set: ACUGUAG
Species: Homo sapiens
Database: miEAA, miRBase Seed family mature

microRNAs (1):
- hsa-miR-1183
